Organism: Homo sapiens
Source: Rat Genome Database disease ontology annotations
Evidence codes: EXP inferred from experiment; IEP expression pattern

Genes annotated directly (3):
- OSMR (oncostatin M receptor): EXP from CTD
- IL31RA (interleukin 31 receptor A): EXP from CTD
- APOE (apolipoprotein E): IEP PMID:9740234

Further genes annotated to more specific terms (2):
- GPNMB (glycoprotein nmb)
- GSN (gelsolin)

Disease: primary cutaneous amyloidosis
An amyloidosis characterized by pruritus, skin scratching and by deposits of amyloid in the dermis.
Identifier: DOID:0050639
Synonyms: Amyloidosis IX; familial cutaneous lichen amyloidosis; familial lichen amyloidosis; familial primary localized cutaneous amyloidosis; PCA; primary localized cutaneous amyloidosis
Parent terms: is a Familial Amyloidosis; is a Genetic Skin Diseases
Child terms with annotated genes: Finnish type amyloidosis (1); primary localized cutaneous amyloidosis 1 (1); primary localized cutaneous amyloidosis 2 (1); primary localized cutaneous amyloidosis 3 (1)
